Fuchs Endothelial Dystrophy
Homo sapiens, Harmonizome dataset DisGeNET Gene-Disease Associations

Link: https://www.disgenet.org/browser/0/1/0/C0016781
Set type: disease
Association: gene-disease associations curated from genetic association studies
Measurement: genetic association by data aggregation from genome-wide association and other genetic association studies

Genes (85):
- CUL3 (cullin 3)
- ACTB (actin beta)
- DMTN (dematin actin binding protein)
- NEIL1 (nei like DNA glycosylase 1)
- NFE2L2 (NFE2 like bZIP transcription factor 2)
- SAA1 (serum amyloid A1)
- COX8A (cytochrome c oxidase subunit 8A)
- CDH1 (cadherin 1)
- IFNG (interferon gamma)
- SNAI1 (snail family transcriptional repressor 1)
- LOXHD1 (lipoxygenase homology PLAT domains 1)
- SOD3 (superoxide dismutase 3)
- ATP1B1 (ATPase Na+/K+ transporting subunit beta 1)
- BDNF (brain derived neurotrophic factor)
- PARK7 (Parkinsonism associated deglycase)
- PTPRG (protein tyrosine phosphatase receptor type G)
- LIG3 (DNA ligase 3)
- MMRN1 (multimerin 1)
- OVOL2 (ovo like zinc finger 2)
- APOE (apolipoprotein E)
- RAD51 (RAD51 recombinase)
- ETS1 (ETS proto-oncogene 1, transcription factor)
- LAMC1 (laminin subunit gamma 1)
- FEN1 (flap structure-specific endonuclease 1)
- HLA-DRA (major histocompatibility complex, class II, DR alpha)
- PBK (PDZ binding kinase)
- NQO1 (NAD(P)H quinone dehydrogenase 1)
- CDKN1A (cyclin dependent kinase inhibitor 1A)
- CDKN2A (cyclin dependent kinase inhibitor 2A)
- CRMP1 (collapsin response mediator protein 1)
- MBNL1 (muscleblind like splicing regulator 1)
- PITX2 (paired like homeodomain 2)
- UTRN (utrophin)
- GATD1 (glutamine amidotransferase class 1 domain containing 1)
- TCF4 (transcription factor 4)
- COL8A2 (collagen type VIII alpha 2 chain)
- FGF7 (fibroblast growth factor 7)
- PIK3CB (phosphatidylinositol-4,5-bisphosphate 3-kinase catalytic subunit beta)
- GPR35 (G protein-coupled receptor 35)
- COL8A1 (collagen type VIII alpha 1 chain)
- KRT7 (keratin 7)
- FGFR3 (fibroblast growth factor receptor 3)
- MBNL2 (muscleblind like splicing regulator 2)
- FGF9 (fibroblast growth factor 9)
- ARHGAP18 (Rho GTPase activating protein 18)
- DENR (density regulated re-initiation and release factor)
- ZEB1 (zinc finger E-box binding homeobox 1)
- SELE (selectin E)
- SBK1 (SH3 domain binding kinase 1)
- TF (transferrin)
- KIF13A (kinesin family member 13A)
- CCL21 (C-C motif chemokine ligand 21)
- CHDH (choline dehydrogenase)
- TGM2 (transglutaminase 2)
- PINK1 (PTEN induced kinase 1)
- FAS (Fas cell surface death receptor)
- DNM1L (dynamin 1L)
- FN1 (fibronectin 1)
- TP53 (tumor protein p53)
- ZNF469 (zinc finger protein 469)
- CLU (clusterin)
- PIK3CA (phosphatidylinositol-4,5-bisphosphate 3-kinase catalytic subunit alpha)
- NOX4 (NADPH oxidase 4)
- TGFBI (transforming growth factor beta induced)
- DMPK (DM1 protein kinase)
- CCR2 (C-C motif chemokine receptor 2)
- PARP1 (poly(ADP-ribose) polymerase 1)
- FASLG (Fas ligand)
- KANK4 (KN motif and ankyrin repeat domains 4)
- VSX1 (visual system homeobox 1)
- DICER1 (dicer 1, ribonuclease III)
- IL17A (interleukin 17A)
- AGBL1 (AGBL carboxypeptidase 1)
- GABPA (GA binding protein transcription factor subunit alpha)
- PIK3CG (phosphatidylinositol-4,5-bisphosphate 3-kinase catalytic subunit gamma)
- XRCC1 (X-ray repair cross complementing 1)
- CFH (complement factor H)
- DAPK2 (death associated protein kinase 2)
- PIK3CD (phosphatidylinositol-4,5-bisphosphate 3-kinase catalytic subunit delta)
- MFN2 (mitofusin 2)
- CDH2 (cadherin 2)
- APEX1 (apurinic/apyrimidinic endodeoxyribonuclease 1)
- AKAP13 (A-kinase anchoring protein 13)
- SLC4A11 (solute carrier family 4 member 11)
- TNR (tenascin R)
